Organism: Homo sapiens
Source: Harmonizome dataset HMDB Metabolites of Enzymes
Set type: metabolite
Association: protein-metabolite associations by manual literature curation
Measurement: association by literature curation

Genes (77):
- ABCB4 (ATP binding cassette subfamily B member 4)
- APOA5 (apolipoprotein A5)
- ARFGAP1 (ARF GTPase activating protein 1)
- ATP10A (ATPase phospholipid transporting 10A (putative))
- ATP10B (ATPase phospholipid transporting 10B (putative))
- ATP10D (ATPase phospholipid transporting 10D (putative))
- ATP11A (ATPase phospholipid transporting 11A)
- ATP11B (ATPase phospholipid transporting 11B (putative))
- ATP11C (ATPase phospholipid transporting 11C (ATP11C blood group))
- ATP8A1 (ATPase phospholipid transporting 8A1)
- ATP8A2 (ATPase phospholipid transporting 8A2)
- ATP8B1 (ATPase phospholipid transporting 8B1)
- ATP8B2 (ATPase phospholipid transporting 8B2)
- ATP8B3 (ATPase phospholipid transporting 8B3)
- ATP8B4 (ATPase phospholipid transporting 8B4 (putative))
- ATP9A (ATPase phospholipid transporting 9A)
- BDH1 (3-hydroxybutyrate dehydrogenase 1)
- CEPT1 (choline/ethanolamine phosphotransferase 1)
- CHKA (choline kinase alpha)
- CHPT1 (choline phosphotransferase 1)
- CLC (Charcot-Leyden crystal galectin)
- LCAT (lecithin-cholesterol acyltransferase)
- LPCAT1 (lysophosphatidylcholine acyltransferase 1)
- LPCAT2 (lysophosphatidylcholine acyltransferase 2)
- LPCAT3 (lysophosphatidylcholine acyltransferase 3)
- LRAT (lecithin retinol acyltransferase)
- LYPLA1 (lysophospholipase 1)
- LYPLA2 (lysophospholipase 2)
- MOGAT2 (monoacylglycerol O-acyltransferase 2)
- PCTP (phosphatidylcholine transfer protein)
- PCYT1A (phosphate cytidylyltransferase 1A, choline)
- PCYT1B (phosphate cytidylyltransferase 1B, choline)
- PEBP1 (phosphatidylethanolamine binding protein 1)
- PEBP4 (phosphatidylethanolamine binding protein 4)
- PEMT (phosphatidylethanolamine N-methyltransferase)
- PITPNA (phosphatidylinositol transfer protein alpha)
- PITPNB (phosphatidylinositol transfer protein beta)
- PITPNM1 (phosphatidylinositol transfer protein membrane associated 1)
- PITPNM2 (phosphatidylinositol transfer protein membrane associated 2)
- PITPNM3 (PITPNM family member 3)
- PLA2G10 (phospholipase A2 group X)
- PLA2G12A (phospholipase A2 group XIIA)
- PLA2G12B (phospholipase A2 group XIIB)
- PLA2G15 (phospholipase A2 group XV)
- PLA2G1B (phospholipase A2 group IB)
- PLA2G2A (phospholipase A2 group IIA)
- PLA2G2C (phospholipase A2 group IIC)
- PLA2G2D (phospholipase A2 group IID)
- PLA2G2E (phospholipase A2 group IIE)
- PLA2G2F (phospholipase A2 group IIF)
- PLA2G3 (phospholipase A2 group III)
- PLA2G4A (phospholipase A2 group IVA)
- PLA2G4B (phospholipase A2 group IVB)
- PLA2G4C (phospholipase A2 group IVC)
- PLA2G4D (phospholipase A2 group IVD)
- PLA2G4E (phospholipase A2 group IVE)
- PLA2G4F (phospholipase A2 group IVF)
- PLA2G5 (phospholipase A2 group V)
- PLA2G6 (phospholipase A2 group VI)
- PLB1 (phospholipase B1)
- PLCD3 (phospholipase C delta 3)
- PLD1 (phospholipase D1)
- PLD2 (phospholipase D2)
- PLD3 (phospholipase D family member 3)
- PLD4 (phospholipase D family member 4)
- PLD6 (phospholipase D family member 6)
- PLSCR1 (phospholipid scramblase 1)
- PLSCR2 (phospholipid scramblase 2)
- PLSCR3 (phospholipid scramblase 3)
- PLSCR4 (phospholipid scramblase 4)
- PLSCR5 (phospholipid scramblase family member 5)
- PLTP (phospholipid transfer protein)
- PNPLA6 (patatin like domain 6, lysophospholipase)
- PTDSS1 (phosphatidylserine synthase 1)
- SCGB1A1 (secretoglobin family 1A member 1)
- SGMS1 (sphingomyelin synthase 1)
- SGMS2 (sphingomyelin synthase 2)

Set: PC(18:2(9Z,12Z)/20:3(8Z,11Z,14Z))
Link: http://www.hmdb.ca/metabolites/HMDB08146
